Organism: Homo sapiens
Source: Harmonizome dataset GO Biological Process Annotations 2023
Set type: biological process
Association: gene-biological process associations from curated gene annotations
Measurement: association by literature curation

Genes (16):
DNAJB1, DNAJC7, DNAJB6, MAPKAPK2, HSF1, ATM, MAPT, ATR, CHORDC1, SIRT1, GSK3B, DNAJC2, IER5, EP300, MTOR, CREBBP

Set: regulation of cellular response to heat
Any process that modulates the frequency, rate or extent of cellular response to heat. (Gene Ontology, GO_1900034)
Link: http://amigo.geneontology.org/amigo/term/GO_1900034
